Organism: Aspergillus nidulans FGSC A4
Source: Gene Ontology annotations
Aspect: biological process
Evidence codes: IBA biological aspect of ancestor; IEA electronic annotation

Genes annotated directly: involved in, IBA; IEA (4):
- ANIA_00209 (ammonium permease mepB)
- ANIA_01181 (ammonium permease MEP2)
- ANIA_07463 (ammonium permease meaA)
- ANIA_10097 (ammonium transporter)

GO term: ammonium transmembrane transport
The process in which ammonium is transported across a membrane. Ammonium is the cation NH4+.
Identifier: GO:0072488
Synonyms: ammonium membrane transport
Parent terms: is a transmembrane transport; is a nitrogen compound transport
Child terms with annotated genes: ammonium import across plasma membrane (1)
